Gene set: acrosomal vesicle
Species: Homo sapiens
Database: Harmonizome dataset COMPARTMENTS Text-mining Protein Localization Evidence Scores
Description: A structure in the head of a spermatozoon that contains acid hydrolases, and is concerned with the breakdown of the outer membrane of the ovum during fertilization. It lies just beneath the plasma membrane and is derived from the lysosome. (Gene Ontology, GO_0001669)
Set type: cellular component
Association: protein-cellular component associations from automated text-mining of biomedical literature
Measurement: association by text-mining

Genes (348):
ACR, ZP3, MSH6, SPAM1, ACRV1, TES, ZP2, CD46, ZP4, DPY19L2, CRISP2, CSN1S1, ALB, IZUMO1, ZPBP, TCP11, SPAG9, SPATA16, ZP1, ADAM2, ACRBP, ZAN, SYT6, HSPA9, SPACA3,
GOPC, SPACA1, PCSK4, LYZL4, PLCZ1, KIFC1, RAB3A, DKKL1, CSNK2A2, VCL, DNAJB6, CCIN, PATE4, CLGN, PATE2, DCXR, LYZL6, ADCY2, SPA17, PLA2G1B, CAT, TEX101, OR1J2, SPINK2, CATSPER1,
CALM2, CALM3, CALM1, KLK11, SPESP1, SPACA4, GPX5, CYP51A1, SOD2, GPX4, MIF4GD, GSTM5, WBP2NL, GPX1, ACP3, TNP2, PRM1, PICK1, CD55, EQTN, ANXA5, FABP9, TESMIN, H1-7, TXNDC8,
ADM, TSSK2, PGAM4, DYNLT2B, PAEP, PKDREJ, MFGE8, PATE3, CAPN11, LYZL2, LYZL1, VSTM2A, DYDC1, TSKS, PCDHA3, CD9, PRSS45P, DNAH8, MTBP, SAA2, SMCP, ARSA, TSPO, CTRL, PGR,
GGN, DYNLT4, EXT2, TEKT1, SPINK13, ADCY10, EXT1, NASP, GLIPR1L1, LCN6, CAGE1, NAPA, RAPGEF5, FUT5, MGAT4C, STX2, BSPH1, LYPD4, RIMBP3, VDAC2, UBR7, H1-6, GLB1, PRDX6, B4GALT6,
GNRH1, OVGP1, NOX5, NT5E, DPY19L3, HECW2, ATP8B3, PNMA6A, DCHS2, POMT2, TMEM190, CALCRL, PFKFB4, HSPA2, ELSPBP1, MAP3K11, VAPA, AZU1, HYAL3, AKAP4, ATP5F1E, CPLX2, WBP2, TRIP12, LDHC,
STK31, CNGA1, CYLC2, RAMP2, DRC9, MARCHF11, PHF7, MCM8, SYT8, CPLX1, CD59, SPAG8, ADCYAP1, DEGS2, RAB2B, PHTF1, PAFAH1B2, PAFAH1B3, TNP1, GBA2, GNPDA1, GPR83, PLA2G3, TMOD4, GLRA3,
SPANXA1, SPANXA2, PRSS58, MRC1, PER1, CALCA, SAA1, PSMD8, YES1, SP3, FNDC3A, GLRB, SNAP29, HYAL4, TEKT3, VPS54, APPBP2, SEC23IP, PRM2, TYSND1, SUN5, PLA2G5, CD79A, CSTF2T, CLK3,
DEFB126, LALBA, TPST2, FTL, SERPINA5, ZPBP2, KPNA6, FTH1, EPPIN, ADAMTS10, RUNDC3A, KLK1, GGNBP1, H1-1, MAN2A2, PRSS1, CAPZA3, TGM6, WRNIP1, SHBG, CATSPER4, LCN8, NSF, PER2, FLOT2,
GALNT3, PTPN7, SELENBP1, CREM, PLA2G2D, LGALS7, C4BPA, ZNF77, RAB2A, CATSPER3, CKB, HSPA4, ADAM15, ACE, CFC1, PRDX5, STX1B, ASTL, PFN3, CALR3, USP8, DUSP9, TPST1, RAPGEF4, GSX2,
CABP1, EXPH5, AGBL4, MGAM, PLA2G2A, JAM3, BPI, CRCP, GABBR1, HYAL2, GLIPR1, C4B, PRDX4, DNTT, PLA2G10, GRK4, TH, SPAG7, STX10, STK17B, GANC, AGFG1, DUSP2, CLNK, PPP1CC,
SGMS2, GCNT4, PPFIA3, DDX3Y, DBT, ITGA6, PATE1, AURKAIP1, SPEF2, SRSF10, GSTA3, DAZL, GSTA2, GSTA4, GUSB, GSTA1, SRC, PIGG, SLIRP, PKD1, TEKT2, VDAC3, ADGRG2, TNFAIP2, PPFIA1,
CATSPER2, MSMB, GCNT1, PLG, SNAP23, OSBP2, MAEL, ACTB, INPP5J, WFDC2, RAMP1, LRPAP1, GOT2, DPP7, SLURP1, GCNT2, MYO5A, PSMC1, PTPN3, WASH7P, PRAME, RNF19A, H2BC5, H2BC9, H2BC26,
H2BC18, HK1, PLB1, H2BC7, H2BC4, WASH6P, HERC1, CCM2, H2BC1, PRKACA, WASHC1, PLCB1, KITLG, SULT1E1, PKD2, LNX1, GLRA1, HSPD1, ALPG, RHOB, ALPL, GAPDH, ALPP
